Structure: paleocortex
Species: Mus musculus
Database: Alliance of Genome Resources curated wild-type expression
Identifier: EMAPA:38244
Parent terms: part of allocortex
Aspect: anatomical structure

Genes expressed here (3):
- Tbr1 (T-box brain transcription factor 1): (TS26, RNA in situ) PMID:11050125
- Lsamp (limbic system-associated membrane protein): (TS26, RNA in situ) PMID:12764040
- Lmo3 (LIM domain only 3): (TS28, RNA in situ) PMID:24262147
